Organism: Arabidopsis thaliana
Source: Gene Ontology annotations
Aspect: molecular function
Evidence codes: IEA electronic annotation

Genes annotated directly (1):
- TRANS11 (translocase 11): enables, IEA

GO term: phospho-N-acetylmuramoyl-pentapeptide-transferase activity
Catalysis of the reaction: di-trans,octa-cis-undecaprenyl phosphate + UDP-N-acetyl-alpha-D-muramoyl-L-alanyl-gamma-D-glutamyl-L-lysyl-D-alanyl-D-alanine = Mur2Ac(oyl-L-Ala-gamma-D-Glu-L-Lys-D-Ala-D-Ala)-di-trans,octa-cis-undecaprenyl diphosphate + UMP.
Identifier: GO:0008963
Parent terms: is a phosphotransferase activity, for other substituted phosphate groups
